Organism: Homo sapiens
Source: ChEA3 tissue library, breast
Content: genes co-expressed with the factor in samples of this tissue

Co-expressed genes (300):
ZNF497, MZF1, BRAT1, PTOV1, WBP1, FAAH, FHIP1B, P4HTM, INO80E, PIGQ, WDR6, AP1G2, METTL25B, IRF3, SIGIRR, ZNF444, ROGDI, WDR24, NME3, ZBTB48, PNKP, FIZ1, RAB11FIP3, ANKRD13D, RNF31,
SH3GLB2, LRCH4, PPP1R37, TELO2, ZNF205, FASTK, RAB40C, RHOT2, GIGYF1, DNASE1L2, SGSM2, ACBD4, SNRNP70, ANAPC2, ATG4B, ZNF646, MED29, BRF1, POLL, TRMT2A, SPATA2L, EDC4, LMF1, RUSF1, RAB26,
NEURL4, AKAP8L, CXXC1, D2HGDH, SIRT6, NOXA1, RABEP2, SLC26A11, TRIM28, APBB3, RFNG, ZNF768, SPRN, TBC1D10B, ARMC5, NPEPL1, TARBP2, CACFD1, ZNF282, IFT140, NPDC1, CDAN1, RALGDS, FBXO46, YPEL3,
ZNF784, ENKD1, CORO7, USP20, AMDHD2, RGL2, FAAP100, ZFTRAF1, PHF1, ARHGEF16, RHBDF1, TSC2, CTDSP1, DMPK, ZNF213, TMEM86B, MAP3K12, SYNE4, PCED1A, SLC25A29, SIX5, ZNF316, PACS2, MCRIP2, WASH3P,
DPP7, CYBC1, GPS1, MYL5, ZNF837, E4F1, NUMA1, ZBTB45, CAMSAP3, IDUA, HSF4, HEXD, FLYWCH2, SPPL2B, TMC4, PAK4, FBXW4, CDK5RAP3, FHIP2B, DTX3, MAN2C1, DRC4, ACD, PAGR1, PAXX,
CLCN7, TP53I13, CIRBP, LRRC45, NEIL1, CISH, NAGLU, ZNF580, FOXD4L1, GRK2, PPOX, TNFRSF14, MAPK8IP3, LRSAM1, ZNF324B, CLASRP, CUL9, KAT8, ARFGAP1, PILRB, CFAP410, OBSL1, SGSH, ZFYVE27, STK36,
TSPOAP1, XAB2, FAM86FP, CCDC97, YJU2B, ZNF524, FAM3A, CNKSR1, SCRN2, MAU2, ZNF692, PIH1D1, MED25, STK11, SARS2, TOP3B, SPATA20, INPP5E, LLNLF-173C4.2, PLEKHH3, FAM234A, OGFR, HMG20B, MYO15B, ZNF467,
KDM4B, AGAP3, PPP1R12C, RAB17, PIDD1, ZNF862, MIB2, CRIP2, POLRMT, WASH7P, SNAPC4, KPTN, DPH7, CTD-2583A14.11, NECTIN2, INPPL1, ZNF324, SPDEF, REPIN1, BTBD2, BCAT2, VPS9D1, TCEA2, TYK2, IFT27,
RP4-800G7.2, AC138969.4, DCST2, PPP6R2, TMEM259, FAHD2CP, WASH2P, PRR12, IFFO1, SUPT5H, EPS8L1, CDK10, DCXR, TEPSIN, FAM156B, TRAPPC14, TAFAZZIN, GSTZ1, HAGHL, EVL, ALDH16A1, EPN1, CCS, ENGASE, TAF1C,
ZNF653, PRKRIP1, PICK1, PARD6A, SNX32, AC093838.4, TTLL3, HDHD3, TNK2, ARHGAP33, FZR1, DGCR6L, PPP1R16A, CHKB-CPT1B, OXLD1, TMEM175, NXF1, PRR36, UCKL1, NOC4L, ZNF865, CPLX1, GAA, DGKQ, ELMO3,
ACAP3, SACK1E, DUS1L, GGA1, DVL2, STRN4, ARVCF, HDAC10, STARD10, GPS2, CPT1B, NUDT16L1, EME2, SLC22A17, HOOK2, WASHC1, ECHDC2, INTS11, RING1, SREBF1, LIME1, NISCH, CERS4, CNNM3, CCDC106,
PWWP2B, ALG12, ZNF629, WDR90, CTBP1, OGFOD3, FBXW5, C1orf159, EEIG1, LMNTD2, SLC26A1, ZSCAN18, IRF2BP1, SLC38A10, KMT5C, SF3A2, RHPN1, METTL26, SCNN1D, TLE5, TAF6L, RBBP8NL, GTPBP6, FCSK, SSH3

Transcription factor: ZNF446 (zinc finger protein 446)
